Organism: Homo sapiens
Source: Enrichr library Jensen COMPARTMENTS
Set type: proteins located in a subcellular compartment
Resource: http://compartments.jensenlab.org/

Genes (38):
- BBS2 (Bardet-Biedl syndrome 2)
- C9orf72 (C9orf72-SMCR8 complex subunit)
- CA1 (carbonic anhydrase 1)
- CAMP (cathelicidin antimicrobial peptide)
- CD68 (CD68 molecule)
- CHGB (chromogranin B)
- CST3 (cystatin C)
- CTSB (cathepsin B)
- CTSH (cathepsin H)
- EPHX2 (epoxide hydrolase 2)
- FUS (FUS DNA/RNA binding protein)
- GLG1 (golgi glycoprotein 1)
- GRN (granulin precursor)
- HTRA2 (HtrA serine peptidase 2)
- MAPT (microtubule associated protein tau)
- MNDA (myeloid cell nuclear differentiation antigen)
- NOTCH3 (notch receptor 3)
- OPTN (optineurin)
- PDGFB (platelet derived growth factor subunit B)
- PMP22 (peripheral myelin protein 22)
- PSEN1 (presenilin 1)
- SCG2 (secretogranin II)
- SNCA (synuclein alpha)
- SOD1 (superoxide dismutase 1)
- SORCS1 (sortilin related VPS10 domain containing receptor 1)
- SORCS2 (sortilin related VPS10 domain containing receptor 2)
- SORCS3 (sortilin related VPS10 domain containing receptor 3)
- SORL1 (sortilin related receptor 1)
- SORT1 (sortilin 1)
- SQSTM1 (sequestosome 1)
- SYP (synaptophysin)
- TARDBP (TAR DNA binding protein)
- TF (transferrin)
- TFG (trafficking from ER to golgi regulator)
- TGOLN2 (trans-golgi network protein 2)
- TRPM7 (transient receptor potential cation channel subfamily M member 7)
- UNG (uracil DNA glycosylase)
- VCP (valosin containing protein)

Set: Bunina body
